Relations of Homo sapiens REC114 in curated interaction databases, through Pathway Commons

REC114 interacts with MEI4 (IntAct) [PMID 31704776]; TBK1 (BioGRID) [PMID 36736316].
REC114 is in a complex with IHO1 (IntAct) [PMID 14681455, 27723721, 31704776]; MEI4 (IntAct) [PMID 14681455, 27723721, 31704776].